GO term: mediator complex
Species: Macaca mulatta
Database: Gene Ontology annotations
Description: A protein complex that interacts with the carboxy-terminal domain of the largest subunit of RNA polymerase II and plays an active role in transducing the signal from a transcription factor to the transcriptional machinery. The mediator complex is required for activation of transcription of most protein-coding genes, but can also act as a transcriptional corepressor. The Saccharomyces complex contains several identifiable subcomplexes: a head domain comprising Srb2, -4, and -5, Med6, -8, and -11, and Rox3 proteins; a middle domain comprising Med1, -4, and -7, Nut1 and -2, Cse2, Rgr1, Soh1, and Srb7 proteins; a tail consisting of Gal11p, Med2p, Pgd1p, and Sin4p; and a regulatory subcomplex comprising Ssn2, -3, and -8, and Srb8 proteins. Metazoan mediator complexes have similar modular structures and include homologs of yeast Srb and Med proteins.
Identifier: GO:0016592
Synonyms: L mediator complex; Srb-mediator complex
Parent terms: is a nuclear protein-containing complex
Aspect: cellular component
Evidence codes: IBA biological aspect of ancestor; IEA electronic annotation; ISS sequence or structural similarity

Genes annotated directly (1):
- MED1 (mediator complex subunit 1): part of, IEA; ISS; IBA

Genes annotated directly: part of, IBA (5):
- CCNC (cyclin C)
- UXT (ubiquitously expressed prefoldin like chaperone)
- BCLAF1 (BCL2 associated transcription factor 1)
- MED28 (mediator complex subunit 28)
- BCLAF3 (BCLAF1 and THRAP3 family member 3)

Genes annotated directly: part of, IBA; IEA (14):
LOC702124, MED31, THRAP3, MED29, MED14, MED16, MED18, MED19, MED8, MED7, MED30, MED11, MED13, MED26

Genes annotated directly: part of, IEA (7):
CCND3, CDK8, MED10, MED20, MED22, MED4, PPARGC1B

Genes annotated directly: part of, IEA; IBA (11):
- MED6 (mediator complex subunit 6)
- MED12 (mediator complex subunit 12)
- MED9 (mediator complex subunit 9)
- MED23 (mediator complex subunit 23)
- MED13L (mediator complex subunit 13L)
- MED25 (mediator complex subunit 25)
- MED27 (mediator complex subunit 27)
- MED21 (mediator complex subunit 21)
- MED17 (mediator complex subunit 17)
- MED24 (mediator complex subunit 24)
- MED12L (mediator complex subunit 12L)
